# negative regulation of excitatory postsynaptic potential

Organism: Xenopus tropicalis
Source: Gene Ontology annotations
Aspect: biological process
Evidence codes: IBA biological aspect of ancestor

Any process that prevents the establishment or decreases the extent of the excitatory postsynaptic potential (EPSP) which is a temporary increase in postsynaptic potential due to the flow of positively charged ions into the postsynaptic cell. The flow of ions that causes an EPSP is an excitatory postsynaptic current (EPSC) and makes it easier for the neuron to fire an action potential.

Genes annotated directly (1):
- tmem25 (transmembrane protein 25): involved in, IBA

Identifier: GO:0090394
Synonyms: negative regulation of excitatory post-synaptic membrane potential; reduction of excitatory postsynaptic membrane potential
Parent terms: is a negative regulation of biological process; is a modulation of excitatory postsynaptic potential
Regulates: negatively regulates excitatory postsynaptic potential
